Organism: Homo sapiens
Source: miEAA, miRPathDB GO Biological process mature

microRNAs (1):
- hsa-miR-133a-5p

microRNA set: regulation of vascular smooth muscle contraction
